microRNA set: regulation of natural killer cell mediated immunity (GO:0002715)
Species: Homo sapiens
Database: miEAA, GO Annotations indirect mature

microRNAs (23):
hsa-miR-10a-5p, hsa-miR-10b-5p, hsa-miR-122-5p, hsa-miR-124-3p, hsa-miR-143-5p, hsa-miR-218-5p, hsa-miR-296-3p, hsa-miR-3135b, hsa-miR-339-5p, hsa-miR-3620-3p, hsa-miR-3652, hsa-miR-4430, hsa-miR-4493, hsa-miR-455-3p, hsa-miR-500b-3p, hsa-miR-504-3p, hsa-miR-5582-5p, hsa-miR-605-3p, hsa-miR-6126, hsa-miR-6770-5p, hsa-miR-6773-3p, hsa-miR-6879-3p, hsa-miR-92a-3p
